Set: MP_ABNORMAL_FIRST_PHARYNGEAL_ARCH_ARTERY_MORPHOLOGY
Species: Mus musculus
Database: MSigDB 2026.2.Mm, Mammalian Phenotype Ontology
Description: any structural anomaly of the vessels formed within the first pair of branchial arches in embryogenesis
Exact source: MP:0010355

Members (6):
Ccm2 Gata3 Hand2 Kat7 Nrp1 Pax9
